Organism: Homo sapiens
Source: Harmonizome dataset GO Biological Process Annotations 2015
Set type: biological process

Genes (94):
ABCA4, ADH4, ADH5, ADH7, AGRN, AKR1B10, AKR1C1, AKR1C3, AKR1C4, ALDH1A1, ALDH1A2, ALDH1A3, ALDH3A2, ALDH8A1, APOA1, APOA2, APOB, APOC2, APOC3, APOE, AWAT2, BCO1, BCO2, CLPS, CRABP2,
CRH, CYP1A1, CYP1A2, CYP1B1, CYP26A1, CYP26B1, CYP26C1, CYP2C19, CYP2C9, CYP2D6, CYP2E1, CYP3A4, DGAT1, DGAT2, DHRS3, DHRS9, EGFR, FDFT1, FDPS, GGPS1, GPC1, GPC2, GPC3, GPC4, GPC5,
GPC6, HSPG2, HTRA2, LDLR, LPL, LRAT, LRP1, LRP2, LRP8, NAPEPLD, OPN1SW, PDE3A, PECR, PLB1, PNLIP, PPARD, RARRES2, RBP1, RBP2, RBP3, RBP4, RDH10, RDH11, RDH12, RDH5,
RDH8, RETSAT, RHO, RLBP1, RPE65, SCPEP1, SDC1, SDC2, SDC3, SDC4, SDR16C5, STAR, STRA6, TTR, UGT1A1, UGT1A3, UGT1A7, UGT1A8, UGT1A9

Gene list: terpenoid metabolic process
The chemical reactions and pathways involving terpenoids, any member of a class of compounds characterized by an isoprenoid chemical structure and including derivatives with various functional groups. (Gene Ontology, GO_0006721)
Link: http://amigo.geneontology.org/amigo/term/GO:0006721
